# X-linked nephrogenic diabetes insipidus

Organism: Mus musculus
Source: Rat Genome Database disease ontology annotations
Evidence codes: IAGP association of genotype and phenotype; ISO sequence orthology

A nephrogenic diabetes insipidus that is characterized by the inability of the renal collecting ducts to absorb water in response to antidiuretic hormone and that has material basis in a mutation in the gene encoding the vasopressin V2 receptor (AVPR2) on chromosome Xq28.

Genes annotated directly (1):
- Avpr2 (arginine vasopressin receptor 2): IAGP from MouseDO; ISO from OMIM; ISO from ClinVar PMID:10477148

Identifier: DOID:0081060
Synonyms: NDI1; Nephrogenic Diabetes Insipidus 1; nephrogenic diabetes insipidus type 1; nephrogenic diabetes insipidus, type I; X-linked nephrogenic diabetes insipidus 1; XNDI
Parent terms: is a X-linked recessive disease; is a nephrogenic diabetes insipidus
